iModulon: 22 iModulon
Species: Methylotuvimicrobium buryatense 5GB1
Database: iModulonDB, dataset modulome
Category: Uncharacterized
Method: independent component analysis of an RNA expression compendium
Expression variance explained: 4.46%

Member genes:
- EQU24_RS04160
- EQU24_RS05675: transposase [Replication, recombination and repair]
- EQU24_RS06200: transposase [Replication, recombination and repair]
- EQU24_RS06885: Rpn family recombination-promoting nuclease/putative transposase [Function unknown]
- EQU24_RS09050: IS66 family transposase [Replication, recombination and repair]
- EQU24_RS12805: IS4 family transposase [Replication, recombination and repair]
- EQU24_RS14960: transposase [Replication, recombination and repair]
- EQU24_RS16040: ISNCY family transposase [Replication, recombination and repair]
- EQU24_RS17670: ISAzo13 family transposase [Replication, recombination and repair]
- EQU24_RS18390: transposase [Replication, recombination and repair]
- EQU24_RS18395: ISNCY family transposase [Replication, recombination and repair]
- EQU24_RS20230: ISAzo13 family transposase [Replication, recombination and repair]
